Organism: Mus musculus
Source: UniBind robust binding sites (part 5 of 6)
Method: ChIP-seq peaks with a well-placed motif match, within 1000 bases of a transcription start site; from most of the collection's experiments

Genes with a site, most supported first, continued:
Riok1, Cage1, Dsp, ENSMUSG00000103789, Snrnp48, Bmp6, ENSMUSG00000114638, ENSMUSG00000114491, Ofcc1, Gm7201, Gm48192, Pak1ip1, A730081D07Rik, Mak, Gcm2, Adtrp, Edn1, Phactr1, Gfod1, Mcur1, Cd83, Gm47781, Gm23104, ENSMUSG00000089211, Gmpr,
ENSMUSG00000087913, Fam8a1, Nup153, Kif13a, 4931429P17Rik, Zfp169, ENSMUSG00000053181, Ptpdc1, ENSMUSG00000113037, Barx1, Phf2, ENSMUSG00000086889, Wnk2, Omd, Spata31e1, ENSMUSG00000091383, ENSMUSG00000106200, Shc3, Diras2, Sptlc1, ENSMUSG00000113329, Gm16250, Gm31188, Zfp346, Rab24,
Mxd3, Pfn3, Pdlim7, Ddx41, ENSMUSG00000114633, Tmed9, Caml, Txndc15, Pcbd2, Gm28760, Gm25148, Tifab, Cxcl14, Tgfbi, Smim32, Hnrnpk, Rmi1, Gm47942, Ntrk2, Gm46419, Gm48582, Gm7622, Fbp1, Fancc, Ptch1,
ENSMUSG00000102282, Cdc14b, 1810034E14Rik, Ctsl, Gm10775, Ptdss1, Mterf3, Zfp708, Gm28557, Rsl1, Gm17039, Gm28044, Zfp953, Zfp456, Gm28041, Zfp429, Zfp729b, BC048507, Adcy2, ENSMUSG00000113121, Adamts16, Irx1, Irx2, ENSMUSG00000093587, ENSMUSG00000113952,
Irx4, Tert, Trip13, Brd9, Slc9a3, Sdha, Ccdc127, Gm8227, ENSMUSG00000081816, Fam81b, Nr2f1, Nr2f1os, Gm48568, Cetn3, ENSMUSG00000097793, Gm55122, Mir9-2, ENSMUSG00000102969, Cox7c, Edil3, Hapln1, Tmem167, Xrcc4, Ckmt2, Rasgrf2,
Zfyve16, Thbs4, Cmya5, Jmy, Dmgdh, Bhmt2, Gm47216, Lhfpl2, Gm15907, ENSMUSG00000114056, Gm32351, Otp, Pde8b, Gm48712, Crhbp, Iqgap2, Ankrd31, Enc1, Gm5086, Gm21976, Foxd1, ENSMUSG00000092116, Tmem171, Gm47550, Fcho2,
Gm807, Ptcd2, Mrps27, Gm26559, Serf1, ENSMUSG00000097022, Kdg4, Slc30a5, 4933416M06Rik, Gm54655, Srek1, Adamts6, Nt5el, Htr1a, ENSMUSG00000042590, Dimt1, AI197445, ENSMUSG00000114534, Zswim6, Smim15, Mir1904, Gm15287, Gm15326, Gm48802, Gm48876,
Il6st, Ddx4, Gm47850, Plpp1, Mtrex, Dhx29, Mir449a, Mir449b, Esm1, Gm47426, Arl15, Fst, Gm47040, ENSMUSG00000096021, Gm18759, ENSMUSG00000114889, Emb, Gm17509, Hcn1, Mrps30, ENSMUSG00000097411, Paip1, Hmgcs1, Gm3164, Gm3411,
ENSMUSG00000072723, Gm26661, Gm8396, Gm45521, Abhd6, Pdhb, Fam107a, Fhit, Ptprg, Thoc7, Psmd6, Lrrc3b, B230110C06Rik, Top2b, ENSMUSG00000114224, Saysd1, ENSMUSG00000114875, Zfp503, 4930519K11Rik, Gm47907, Zmiz1, Gm47921, Ppif, ENSMUSG00000104183, Anxa11,
ENSMUSG00000098609, Arf4, ENSMUSG00000090861, Tasor, Gm48004, Cacna2d3, Cacna1d, Gm18681, Tkt, Itih3, Sema3g, Eaf1, Mettl6, Timm23, Parg, Ogdhl, Drgx, 3425401B19Rik, Wdfy4, Arhgap22, Gm15512, Anxa8, Npy4r, Syt15, 9230112D13Rik,
Gm24394, Ccser2, Gpr15lg, Ghitm, Nrg3, Sh2d4b, Prxl2a, Dydc1, Gm49080, ENSMUSG00000115354, Ero1a, Styx, Gnpnat1, Gm49125, Gm15222, Cnih1, Gm48933, Lgals3, Dlgap5, Fbxo34, ENSMUSG00000115571, Gm49302, Gm49120, 4933429O19Rik, Slc35f4,
Gm37194, Ttc5, Rnase1, Gm49076, Arhgef40, Gm16617, Gm49258, Trav12-1, Trav13-2, Gm43551, Trdj1, Trdd2, Traj32, Traj22, ENSMUSG00000096030, 1700123O20Rik, Rnf212b, Homez, Gm20521, Mir208a, ENSMUSG00000100162, Thtpa, Ap1g2, Jph4, ENSMUSG00000115125,
Carmil3, Pck2, ENSMUSG00000115778, Dcaf11, ENSMUSG00000053588, Rnf31, Psme2, Tm9sf1, Gm49747, Dhrs1, Nop9, Sdr39u1, Ctsg, Atp12a, Rnf17, Zmym5, 2410022M11Rik, Gjb2, Gm23593, Eef1akmt1, 1700039M10Rik, Sap18, Mir3077, Rcbtb1, Nup58,
Mipep, Mipepos, ENSMUSG00000115627, Spryd7, Trim13, Gm5802, ENSMUSG00000114571, Fam124a, Ints6, Gm18146, Wdfy2, Mir8098, ENSMUSG00000114260, Mtmr9, Mir3078, Fbxo16, Zfp395, Gm48449, Pnoc, Scara3, Pnma2, Ppp2r2a, Dock5, Nefl, Nefm,
Chmp7, Bin3, Ccar2, 9930012K11Rik, Slc39a14, Piwil2, ENSMUSG00000077577, Hr, Fhip2b, Mlnr-ps, Lpar6, Gm49164, Esd, ENSMUSG00000104689, Slc25a30, Gpalpp1, Nufip1, ENSMUSG00000115625, Tsc22d1, ENSMUSG00000115092, Gm30246, Gm49003, Fam216b, Tnfsf11, Akap11,
Zfp957, Kbtbd7, Wbp4, Elf1, Sugt1, Cnmd, Gm9748, Gm7004, Gm49060, Tdrd3, Pcdh20, Dach1, Gm22984, ENSMUSG00000094585, ENSMUSG00000053821, Mir5130, Kctd12, 4930432J09Rik, Ndfip2, Mir17hg, Gpc5, Gpc6, Abcc4, Dnajc3, ENSMUSG00000097903,
Rap2a, Ipo5, Stk24, Ubac2, ENSMUSG00000102112, Gpr183, Tm9sf2, ENSMUSG00000085615, Zic2, 2610035F20Rik, ENSMUSG00000075465, Ggact, 4930594M22Rik, Nalcn, Itgbl1, Selenop, Gm15632, Plcxd3, Rpl37, Prkaa1, ENSMUSG00000115093, Rictor, Osmr, Lifr, Gdnf,
Wdr70, ENSMUSG00000078850, Gm46508, Gm49250, Gm5043, Ranbp3l, Il7r, Ttc23l, Rxfp3, Adamts12, Drosha, 6030458C11Rik, Cdh6, Basp1, Gm5468, Retreg1, Marchf11, ENSMUSG00000115554, Ank, Mir7117, Otulin, Dnah5, Dap, Ropn1l, Gm49208,
Cct5, Atpsckmt, Gm46522, Tspyl5, Gm41290, Mtdh, Erich5, Gm49188, Nipal2, Kcns2, Stk3, Osr2, Rgs22, Snx31, Gm10384, Gm34529, Rrm2b, ENSMUSG00000115249, Klf10, ENSMUSG00000115009, Gm45924, ENSMUSG00000115070, Dpys, Gm41311, Gm24751,
Rspo2, ENSMUSG00000060530, Kcnv1, Mir1907, Mal2, Mtbp, Mrpl13, Has2, Zhx2, Fbxo32, Klhl38, Fam91a1, Gm24041, Tyw2, ENSMUSG00000115062, Mtss1, Sqle, Gm48947, ENSMUSG00000097493, Pvt1, ENSMUSG00000098998, ENSMUSG00000101167, Tsg101-ps, ENSMUSG00000072541, Gm21961,
Efr3a, Kcnq3, Gm27242, Sla, Zfat, ENSMUSG00000093387, Gm5217, ENSMUSG00000096173, Trappc9, Chrac1, Gm7908, Slc45a4, Mroh5, Gm7935, Gm53029, Jrk, Gm28976, Ly6k, ENSMUSG00000101132, Gm37042, Ly6h, Mroh6, Pycr3, Zfp623, Iqank1,
Mir6952, Eppk1, Mir6953, Smpd5, Mir6954, Cpsf1, Gpt, Lrrc24, C030006K11Rik, Apol6, ENSMUSG00000116298, Apol9a, Apol10b, Gm36245, Apol9b, Gm49410, ENSMUSG00000097057, Eif3d, Cacng2, ENSMUSG00000092375, Mpst, Kctd17, Elfn2, Cdc42ep1, Triobp,
Micall1, Polr2f, 1700088E04Rik, Sox10, Baiap2l2, Maff, Gm49552, Tomm22, Josd1, Sun2, Gm16576, Cbx7, Cacna1i, Gm23220, Mir6957, Sack1f, Tnrc6b, Gm49512, Mchr1, Xpnpep3, St13, Rbx1, Ep300, ENSMUSG00000080527, ENSMUSG00000103520,
Zc3h7b, Polr3h, Desi1, Mei1, Mir33, Shisa8, Gm49503, Pheta2, Cyp2d11, ENSMUSG00000098677, Tdg-ps, Cyp2d34, Gm49431, Cyp2d38-ps, Cyp2d26, Tcf20, Nfam1, ENSMUSG00000075511, Mcat, Scube1, Sult4a1, Pnpla5, ENSMUSG00000115925, Pnpla3, Mir6392,
Parvg, Upk3a, Gm49523, Siral2, Pkdrej, Cerk, Gm22818, Tbc1d22a, ENSMUSG00000115918, Gm49466, Tafa5, Zdhhc25, Brd1, Ttll8, Mov10l1, Panx2, Mapk11, Ppp6r2, Sbf1, Cimap1b, Klhdc7b, Syce3, Cpt1b, Mapk8ip2, Arsa,
C230037L18Rik, Shank3, ENSMUSG00000086602, Syt10, Kif21a, Gm15381, Lrrk2, Cntn1, Pdzrn4, Gm18815, Zcrb1, Pphln1, Adamts20, Gm23129, Nell2, Arid2, Scaf11, Gm22045, ENSMUSG00000095638, Pced1b, Amigo2, Rpap3, Endou, Rapgef3os1, Col2a1,
H1f7, Or8s5, Kansl2, Rnd1, Gm34152, Wnt1, ENSMUSG00000097414, Prkag1, ENSMUSG00000116223, Troap, Gm34284, C1ql4, Nckap5l, Racgap1, Asic1, Cox14, Atf1, Tmprss12, Letmd1, ENSMUSG00000097827, Mir6961, Scn8a, Acvrl1, Acvr1b, Atg101,
Smim41, Krt7, Gm671, Gm49501, Krt82, ENSMUSG00000116129, Krt6b, ENSMUSG00000105682, Krt72, Krt18, Eif4b, Spryd3, Csad, Gm9918, Sp1, Tarbp2, ENSMUSG00000052414, Atf7, Hoxc12, ENSMUSG00000099099, Hoxc9, Gm49482, Itga5, Pde1b, ENSMUSG00000115819,
ENSMUSG00000115448, Zfp174, ENSMUSG00000085048, Gm15885, Vasn, Dnaja3, Gm15835, Ubald1, Anks3, Dnaaf8, Ppl, Gm41414, Tmem114, Gm23706, Usp7, Grin2a, Rpl39l, Ciita, Dexi, ENSMUSG00000088543, Txndc11, Gm15897, Rrn3, Ntan1, ENSMUSG00000099314,
Pdxdc1, Gm15950, Bmerb1, Ifitm7, ENSMUSG00000083536, Nde1, Marf1, Cep20, Gm49517, Abcc1, Ube2v2, Spag6l, Top3b, Ppm1f, Ypel1, Ube2l3, Snap29, Pi4ka, Aifm3, Smpd4, Gm18335, Klhl22, Fam246a, Dgcr2, Gm20518,
Gsc2, Prodh, Zdhhc8, Ranbp1, Trmt2a, Dgcr8, Tango2, Arvcf, Septin5, Gm49601, Hira, Mrpl40, Abcc5, Fam131a, Thpo, Gm9536, Magef1, Gm49607, Senp2, Tra2b, Gm15651, Eif4a2, Rfc4, ENSMUSG00000116733, Gm15746,
St6gal1, BC106179, Sst, Bcl6, Gm37419, Trp63, Il1rap, Gmnc, Mb21d2, Atp13a4, Hes1, ENSMUSG00000097621, Cpn2, Fam43a, ENSMUSG00000087605, Ppp1r2, Apod, Gm26419, Nrros, Wdr53, Fbxo45, Rnf168, ENSMUSG00000116900, Pcyt1a, Smbd1,
Snx4, Zfp148, 1700007L15Rik, Mylk, Hacd2, ENSMUSG00000116840, Sema5b, Dtx3l, Fam162a, Mix23, Casr, Golgb1, Gm49599, Polq, Ndufb4, Gpr156, Popdc2, Pla1a, Gm15953, Upk1b, Tigit, Gm49734, Drd3, Zdhhc23, Gramd1c,
Boc, Mir3081, Rmp64, Tmprss7, ENSMUSG00000088083, Dppa2, Gm8670, Cip2a, Dzip3, Bbx, Mir6363, Zbtb11, Pcnp, Trmt10c, Nit2, ENSMUSG00000097876, Dcbld2, ENSMUSG00000086827, St3gal6, Riox2, Nsun3, Arl13b, ENSMUSG00000116574, Epha3, Htr1f,
Gm5221, Gbe1, 4931420L22Rik, Gm21816, D16Ertd472e, Mrpl39, App, Adamts5, Ltn1, Usp16, Rpl31-ps4, Grik1, Mis18a, Mrap, Eva1c, Gm49727, Synj1, ENSMUSG00000087354, Paxbp1, 4931406G06Rik, Gm49614, Olig1, Gm15966, ENSMUSG00000065811, ENSMUSG00000116782,
Ifnar1, Gm7860, Ifngr2, Gm16310, ENSMUSG00000116608, Kcne1, Clic6, 1810053B23Rik, Mir802, Gm49961, Setd4, Chaf1b, Gm48984, Ripply3, ENSMUSG00000116589, Vps26c, Gm41505, Gm37259, Psmg1, Brwd1, ENSMUSG00000117289, Hmgn1, Lca5l, Sh3bgr, Bace2,
Ripk4, Zbtb21, Gm16569, ENSMUSG00000116838, Gm7043, Ldhal6b, ENSMUSG00000068120, Gm26595, Snx9, Serac1, Gtf2h5, Tmem181a, Dynlt1f, Rnaset2b, Gm49721, Mpc1, Prr18, T2, 4930452A19Rik, ENSMUSG00000117227, ENSMUSG00000099384, Gm6618, C030013G03Rik, Airn, Gm49959,
Mas1, Mrgprh, Gm49926, Sod2, Tcte2, Gm49936, Dll1, Pdcd2, ENSMUSG00000116940, Gm5165, Lix1, ENSMUSG00000071273, Ppp2r1a, Gm49761, Gm5092, Gm49954, Zfp983, ENSMUSG00000117070, Zfp229, ENSMUSG00000099397, Gm49950, Gm7072, Zfp944, Zfp758, Zfp946,
Gm7773, Tnfrsf12a, Gm53023, Paqr4, Srrm2, Mir5125, Elob, Prss32, Gm50066, ENSMUSG00000098964, ENSMUSG00000085185, Ntn3, E4f1, Mlst8, Rab26, ENSMUSG00000117423, ENSMUSG00000080342, Npw, Zfp598, Noxo1, Gfer, Hagh, Fahd1, Cramp1, Ift140,
Uqcc4, Tsr3, Gnptg, Baiap3, Prss28, Tekt4, Sox8, Cerox1, Gng13, Chtf18, Rpusd1, ENSMUSG00000117741, Ciao3, Fbxl16, Gm20683, Rhot2, Wdr90, Prr35, D630044L22Rik, Capn15, 1700022N22Rik, Decr2, Pgap6, Mrpl28, Rgs11,
Luc7l, ENSMUSG00000118107, Nkx2-5, Phf1, Mir3083, Ggnbp1, Bak1, Itpr3, Mir7677, Gm26724, Lemd2, Mir7218, Grm4, Hmga1, Gm49774, Nudt3, Gm49741, Rps2-ps9, Ilrun, Taf11, Anks1, ENSMUSG00000085846, Gm49802, ENSMUSG00000117263, Zfp523,
Def6, Gm49874, ENSMUSG00000002250, Clpsl2, Srpk1, Mapk14, Brpf3, ENSMUSG00000087693, Cpne5, Mtch1, Tbc1d22bos, Rnf8, ENSMUSG00000098374, ENSMUSG00000117376, Cmtr1, ENSMUSG00000086534, Zfand3, Gm50019, ENSMUSG00000103207, ENSMUSG00000094785, ENSMUSG00000117760, Umodl1, Gm50249, Wdr4, Gm50103,
Pknox1, ENSMUSG00000093323, Gm50108, Gm50455, Cbs, Cryaa, 2310015A16Rik, Hsf2bp, Rrp1b, Pdxk-ps, ENSMUSG00000097305, Ephx3, Brd4, Gm26549, ENSMUSG00000084600, A530088E08Rik, Zfp811, Gm26693, Zfp799, Gm50050, Zfp952, Morc2b, Or10h28, Angptl4, ENSMUSG00000092602,
Kank3, Zbtb22, Gm19412, B3galt4, Rps18, Vps52, ENSMUSG00000092512, AA388235, Gm50336, Brd2, H2-DMa, Ppt2, Gm20460, Prrt1, Fkbpl, Gm20461, Tnxb, Zbtb12, C2, Ehmt2, Slc44a4, Neu1, Lsm2, ENSMUSG00000073415, Vars1,
Sapcd1, Clic1, Ddah2, D17H6S53E, Gm20522, Gm16181, Atp6v1g2, Nfkbil1, Mir6975, Ddr1, ENSMUSG00000086867, Ier3, Tubb5, Mdc1, Nrm, Ppp1r18, Dhx16, 2310061I04Rik, Gm16279, Atat1, Abcf1, Gm20508, H2-T24, H2-T23, Gm20478,
ENSMUSG00000092317, Trim39, Trim26, Polr1has, Polr1h, Zfp57, ENSMUSG00000090556, ENSMUSG00000092556, ENSMUSG00000117011, Tdrd6, Gm49872, Supt3, Cdc5l, B230354K17Rik, Aars2, Tmem151b, Gm16172, Polh, Xpo5, Zfp318, Ttbk1, Dnph1, Mrpl2, Klc4, Cul7,
Rrp36, Pex6, Gnmt, Cnpy3, Pex39, Gm20517, Bysl, Med20, Tomm6, Frs3, Gm21981, Mdfi, Gm25201, Treml1, Nfya, Oard1, ENSMUSG00000088483, Lrfn2, Daam2, Kif6, ENSMUSG00000118549, Gm49901, Rftn1, ENSMUSG00000117111, Sgo1,
Zfp119a, Shd, Fsd1, Mpnd, Sh3gl1, ENSMUSG00000106418, Mydgf, Uhrf1, Kdm4b, Znrf4, Rpl36, Lonp1, Fut4-ps1, Dus3l, Rfx2, Crb3, Tubb4a, Tnfsf9, Gm11110, Fer, A930002H24Rik, Man2a1, Dreh, Rab31, Ppp4r1,
Mtcl1, Gm49937, Rab12, L3mbtl4, Epb41l3, ENSMUSG00000117053, ENSMUSG00000088581, Dlgap1, Gm41611, Myom1, 4930471L23Rik, Smchd1, Spdya, ENSMUSG00000117096, E330032C10Rik, Galnt14, Gm24475, Gm9316, Memo1, ENSMUSG00000117187, Birc6, Ttc27, Heatr5b, Gpatch11, Cebpzos,
Gm17315, Galm, Srsf7, Ttc39d, Cdkl4, Map4k3, ENSMUSG00000054957, Gm50042, Eml4, Kcng3, ENSMUSG00000117393, Abcg8, Prepl, Camkmt, Six3, Gm28528, Six2, ENSMUSG00000100345, Gm30117, Srbd1, Prkce, Atp6v1e2, Pigf, Cript, C330024C12Rik,
Kcnk12, Msh6, ENSMUSG00000117351, Lhcgr, ENSMUSG00000081412, Mettl4, 2700099C18Rik, Gm6225, Bambi, Map3k8, 4833419F23Rik, Gm50096, Zfp438, Gm50064, Gm50065, Zeb1, ENSMUSG00000103138, Gm18763, Wac, ENSMUSG00000117505, Gm50055, Cetn1, Gm23350, Gm50079, Usp14,
ENSMUSG00000058567, Abhd3, 4930563E18Rik, Mib1, Rbbp8, Gm50069, Npc1, Lama3, ENSMUSG00000099663, Zfp521, Kctd1, Cdh2, Dsc3, Trappc8, Rnf125, Garem1, Klhl14, 4930426D05Rik, Asxl3, Zfp24, Gm18085, Ino80c, Rprd1a, Slc39a6, Elp2,
Map3k2, ENSMUSG00000097413, ENSMUSG00000109232, Tex51, Epb41l4aos, Gm23639, Gfra3, Hspa9, Ctnna1, ENSMUSG00000062742, Spata24, Gm50318, Ube2d2a, Cxxc5, Gm50399, ENSMUSG00000118358, Psd2, Nrg2, Sra1, Slc35a4, Apbb3, Dnd1, ENSMUSG00000065145, ENSMUSG00000102836, Gm37388,
Pcdhac1, Gm37446, Pcdhb22, Pcdhga6, Pcdhga8, Gm37165, Gm26672, Diaph1, Mir6980, Arap3, ENSMUSG00000089983, Dele1, 1700086O06Rik, Rnf14, Arhgap26, Gm15334, Pabpc2, Yipf5, Gm31019, Sh3rf2, Gpr151, Stk32a, Eif3j2, ENSMUSG00000093208, Jakmip2,
Myot, Pggt1b, Ccdc112, ENSMUSG00000046487, Ticam2, Lvrn, Sema6a, Gm5095, Dtwd2, Gm16283, Srfbp1, Sncaip, Prdm6, Cep120, Gm8614, ENSMUSG00000117688, Prrc1, Ccdc192, 1700066O22Rik, Adamts19, F830016B08Rik, ENSMUSG00000102778, Htr4, Fbxo38, Spink10,
ENSMUSG00000084642, Fech, Gm6978, Gm50256, Lman1, Gm50154, Gnal, Afg3l2, Psmg2, Cep76, Ptpn2, Ldlrad4, ENSMUSG00000117891, Rnmt, Mims1, Ccdc68, 4930503L19Rik, Stard6, Smad4, Me2, Ska1, Mbd1, Myo5b, Acaa2, ENSMUSG00000088689,
Gm23119, Gm26202, BC031181, Gm50313, Hdhd2, St8sia5, ENSMUSG00000073532, Atp5f1a, Haus1, Pstpip2, Slc14a1, Setbp1, Gm50178, ENSMUSG00000117759, Gm50179, Gm50195, Adnp2, Rbfa, Naa12, Txnl4a, ENSMUSG00000097593, Ctdp1, Gm50209, Gm47272, Gm27239,
Gm26012, ENSMUSG00000088143, Gm31265, Tshz1, Ptgr3, Dipk1c, ENSMUSG00000089760, Cyb5a, Neto1, Dok6, ENSMUSG00000109923, Mrpl21, Ighmbp2, Cpt1a, Tesmin, Gal, Ppp6r3, Lrp5, 1810055G02Rik, Gm36608, Chka, ENSMUSG00000082848, Ndufs8, Ndufv1, Gstp1,
Gstp2, Cdk2ap2, Pitpnm1, Aip, Tmem134, Rps6kb2, ENSMUSG00000097233, Carns1, Tbc1d10c, Ppp1ca, Gm50230, Pold4, Ssh3, Rhod, A930001C03Rik, Lrfn4, Rbm4b, Ctsf, Npas4, Gm54420, Rab1b, Sf3b2, Gm50203, Gal3st3, ENSMUSG00000118263,
Sart1, ENSMUSG00000117959, 4930481A15Rik, Efemp2, Sipa1, Mir6987, Map3k11, Pcnx3, Gm50315, Znrd2, Gm50387, Slc22a20, ENSMUSG00000094281, Cdca5, Zfpl1, Naaladl1, Sac3d1, Majin, ENSMUSG00000079467, Gm14965, ENSMUSG00000052188, Gm50435, Catsperz, Vegfb, Gm54798,
Cox8a, Naa40, Gm17227, Atl3, Plaat5, ENSMUSG00000081596, Slc3a2, Nxf1, Tmem179b, Hnrnpul2, Bscl2, B3gat3, Eml3, Rom1, Asrgl1, ENSMUSG00000024658, Gm50321, Rab3il1, Fads3, Fads2, Ddb1, Tkfc, 2210404E10Rik, Slc15a3, Ptgdr2,
Ccdc86, Gm6501, Ms4a19, Ms4a13, 4930526L06Rik, ENSMUSG00000051548, Mir6994, ENSMUSG00000086213, Zfp91, Lpxn, Gm44505, Foxb2, ENSMUSG00000080783, 1110059E24Rik, Abhd17b, C330002G04Rik, Gm22144, Ptar1, Entrep1, Tjp2, Kank1, ENSMUSG00000118001, Pum3, Rfx3, Slc1a1,
Cdc37l1, ENSMUSG00000100075, Brd10, Gm50373, Gldc, Rnls, ENSMUSG00000098670, ENSMUSG00000118260, Gm18425, Htr7, Gm50112, Tnks2, Btaf1, Gm25268, Cep55, ENSMUSG00000069554, Ffar4, Pde6c, Plce1, Hells, Aldh18a1, Cc2d2b, ENSMUSG00000097740, Zfp518a, Mir8092,
Tm9sf3, Pik3ap1, Frat1, Frat2, Hoga1, Morn4, Avpi1, Zfyve27, Sfrp5, Crtac1, Loxl4, Cnnm1, Gm47936, Gm50194, ENSMUSG00000118236, Entpd7, ENSMUSG00000117958, Scd4, ENSMUSG00000117796, Ndufb8, 1700039E22Rik, Sfxn3, Tlx1, Btrc, ENSMUSG00000114673,
Fgf8, Oga, Ldb1, 4833438C02Rik, Psd, Arl3, Sfxn2, Calhm2, Calhm3, Sh3pxd2a, Gm19557, Slk, Gm50281, Gm26085, Sorcs1, Gm50393, Smc3, Gm16299, Shoc2, Bbip1, Gm31912, Gm17197, Casp7, ENSMUSG00000067063, Ccdc186,
Tdrd1, Shtn1, Vax1, Slc18a2, Gm29261, Emx2, Emx2os, Prlhr, Eif3a, Dennd10, Grk5, Rpp38, Suv39h2, Cdnf, Msantd7, Hspa14, ENSMUSG00000081278, ENSMUSG00000081889, ENSMUSG00000087355, Sephs1, ENSMUSG00000086430, ENSMUSG00000081005, Dhtkd1, Echdc3, Usp6nl,
ENSMUSG00000118578, Gm38386, Gm13256, Atp5f1c, Kin, Prkcq, Rbm17, Ankrd16, Fbh1, Gm38014, Gm37356, Vim, St8sia6, Stam, Stamos, Gm13314, ENSMUSG00000104106, ENSMUSG00000086340, Mllt10, Gm25147, Spag6, ENSMUSG00000081139, Armc3, Ptf1a, Gm13346,
ENSMUSG00000098575, Gpr158, Gm13327, Gm13337, Gad2, Apbb1ip, Acbd5, Gm24875, Noxa1, Gm13387, Gm38287, Nelfb, Cysrt1, Rnf208, Grin1os, Man1b1, Sapcd2, Entpd2, Abca2, C8g, Fbxw5, Bmyc, ENSMUSG00000087595, ENSMUSG00000085545, Qsox2,
Ccdc187, Card9, Mir6996, Snora43, Rexo4, Sardh, Brd3os, Col5a1, ENSMUSG00000085766, F730016J06Rik, ENSMUSG00000087196, ENSMUSG00000063611, Cfap77, Setx, ENSMUSG00000039798, ENSMUSG00000088348, Slc39a1-ps, Spout1, Dolpp1, Cstad, Tor1b, Ncs1, Hmcn2, Fubp3, Qrfp,
Lamc3, Aif1l, Nup214, ENSMUSG00000050592, ENSMUSG00000099155, Pomt1, ENSMUSG00000086216, Swi5, Dnm1, Ptges2, Naif1, Eeig1, St6galnac6, Mir8093, 6330409D20Rik, Lrsam1, Rpl12, Gm38299, Gm13537, Zbtb34, ENSMUSG00000085742, Lmx1b, ENSMUSG00000052951, Gm38389, Hspa5,
Psmd5, AI182371, Cntrl, Rab14, Gltd3, Ggta1, Gm35202, Mrrf, Rbm18, Gpr21, ENSMUSG00000108210, ENSMUSG00000083722, Nr5a1, ENSMUSG00000087164, Mir181a-2, Olfml2a, Rpl35, Golga1, Gm13511, Lrp1b, Acvr2a, Kif5c, Lypd6b, Nmi, Rif1,
Arl6ip6, Prpf40a, Rprm, Kcnj3, Gpd2, ENSMUSG00000054181, Acvr1c, ENSMUSG00000091922, Acvr1, Ccdc148, ENSMUSG00000087181, Baz2b, ENSMUSG00000086603, Tbr1, Gm13592, Ttc21b, ENSMUSG00000082836, Cers6, Dhrs9, Lrp2, Fastkd1, ENSMUSG00000083007, Mettl5, ENSMUSG00000085735, Sp5,
Erich2, Erich2os, Gad1, Gad1os, Dync1i2, Map3k20, Gm13666, Sp9, Gm13703, Gm13708, Chrna1os, Evx2, Hoxd11, Gm28309, Hoxd9, Gm28793, ENSMUSG00000052371, Gm28230, Hoxd4, Hoxd1, ENSMUSG00000100303, 9430019J16Rik, Hnrnpa3, Gm24574, Ift70b,
Pde11a, Plekha3, Cwc22, Gm14460, Ube2e3, Gm13673, Cerkl, Frzb, Gm25420, Zc3h15, Itgav, Btbd18, Selenoh, Zdhhc5, Serping1, Rtn4rl2, Ssrp1, P2rx3, Aplnr, ENSMUSG00000081041, Agbl2, Slc39a13, Spi1, Acp2, ENSMUSG00000086206,
F2, Arhgap1, Ambra1, Mdk, Creb3l1, ENSMUSG00000087018, Pex16, Cry2, Slc35c1, Chst1, ENSMUSG00000085976, Prdm11, Alx4, Ext2, Alkbh3, Hsd17b12, ENSMUSG00000085110, D430041D05Rik, Cstf3, Tcp11l1, Depdc7, Wt1, Wt1os, Them7, 4930527A07Rik,
Pax6, Kif18a, Lin7c, Ccdc34, Ano3, Emc4, Chrm5, Gjd2, Gjd2os, Aqr, Meis2, Gm25514, ENSMUSG00000099470, Gm36979, ENSMUSG00000093368, Bub1b, Knstrn, Chst14, Knl1, Spint1, Rhov, Vps18, Ino80, Ltk, Mapkbp1,
Ehd4, Haus2, Lrrc57, Stard9, AV039307, Ttbk2, Tmem62, ENSMUSG00000105465, Ccndbp1, Epb42, Ppip5k1, Serinc4, Frmd5, Golm2, Gm14019, Spata5l1, Ctxn2, Dut, ENSMUSG00000053615, Shc4, Secisbp2l, Slc27a2, Hdc, Gabpb1, ENSMUSG00000098024,
Snrnp200, 1810024B03Rik, Adra2b, Mal, Mall, Mtln, ENSMUSG00000093203, Gm14009, Gm14011, Zc3h8, Zc3h6, Gm10762, ENSMUSG00000086637, Stk35, Gm28196, Nop56, Cpxm1, Tmem239, Mrps26, 4930473A02Rik, Oxt, Itpa, Dnaaf9, Rnf24, Pcna,
ENSMUSG00000087377, Cds2, 4921508D12Rik, Shld1, Bmp2, Tmx4, Snap25, Btbd3, Ism1, ENSMUSG00000085071, Pcsk2, Pcsk2os1, Bfsp1, Gm11673, Dstn, Zfp133-ps, Polr3f, Dzank1, Gm11759, Gm11763, Naa20, Insm1, Nkx2-4, ENSMUSG00000086509, Foxa2,
Sstr4, Thbd, Gm38221, Syndig1, ENSMUSG00000074737, Gm14121, Entpd6, Pygb, Abhd12, Psmf1, 4930556L07Rik, Rspo4, Rspo4os, Angpt4, Scrt2, Tcf15, Csnk2a1, Rbck1, 6820408C15Rik, Zcchc3, Gm14158, Xkr7, Bpifb3, Bpifb5, ENSMUSG00000083732,
Cdk5rap1, Actl10, Rpl5-ps2, Raly, Mir499, Mmp24os1, Sack1c, Uqcc1, Gm15557, Cep250, Rbm39, Gm14225, Gm14224, Gm14169, Rab5if, 5430405H02Rik, Ndrg3, Dsn1, Tldc2, Rpn2, Mroh8, Manbal, Blcap, Gm25407, ENSMUSG00000062846,
Vstm2l, Tgm2, Lbp, Snhg11, Ralgapb, Slc32a1, Gm14204, Gm14205, Actr5, Ppp1r16b, Dhx35, Mafb, Plcg1, Ptprt, 9430021M05Rik, ENSMUSG00000082514, Srsf6, L3mbtl1, Gm11454, Tox2, Gm25881, Hnf4a, Ada, Ccn5, Matn4,
Sdc4, Trp53tg5, Wfdc13, Snx21, Acot8, Zswim3, Zswim1, Mmp9, Slc12a5, Cdh22, Slc13a3, Eya2, Gm28163, Sulf2, Gm17096, Stau1, Ddx27, 1110018N20Rik, B4galt5, Spata2, Ube2v1, ENSMUSG00000085411, Ptpn1, ENSMUSG00000092849, Pard6b,
Gm14235, ENSMUSG00000087648, Adnp, Gm14261, ENSMUSG00000080415, Bcas1os2, Cyp24a1, Cbln4, Mims2, Aurka, Cstf1, Cass4, Rae1, Ctcfl, ENSMUSG00000087382, Cimip1, Gnasas1, Gm20721, Atp5f1e, Zfp831, Edn3, Gm14616, Gm14326, Zfp971, Sycp2,
Cdh4, Lsm14b, Adrm1, Mir7005, Gata5, Mir1a-1, Slco4a1, Ogfr, Col9a3, Tcfl5, Mir124a-3, ENSMUSG00000098051, Kcnq2, Eef1a2, Ppdpf, Helz2, Gmeb2, Stmn3, Zgpat, Arfrp1, Abhd16b, Uckl1os, Uckl1, Zfp512b, Sox18,
Rgs19, Polr3k, Hnf4g, Pex2, ENSMUSG00000103848, Zc2hc1a, Gm7103, 1700003N22Rik, Gm37647, 4930539M17Rik, Gm37421, Zfand1, Gm37197, Lrrcc1, Bhlhe22, BC002189, Cp, Hps3, Gm43672, Gm37136, Nlgn1, ENSMUSG00000074664, Ghsr, Mir3092, Fndc3b,
Eif5a2, 1700112D23Rik, Egfem1, Sec62, ENSMUSG00000097786, Gpr160, Zfp639, Gnb4, Ndufb5, Mrpl47, Usp13, Pex5l, Fxr1, Gm43077, Gm42693, Dcun1d1, ENSMUSG00000085655, Mccc1, Mccc1os, Acad9, Zfp267, Qrfpr, Ccna2, Trpc3, Bltp1,
Cetn4, Bbs12, Gm43439, Fgf2, Intu, Slc25a31, ENSMUSG00000103843, D3Ertd751e, Sclt1, Gm29741, Rab33b, Gm38160, 5031434O11Rik, Gm38200, Mgst2, Gm10728, ENSMUSG00000104339, Gm37170, Foxo1, Cog6, Gm43804, Nhlrc3, Proser1, Frem2, Sertm1,
Spart, Gm25132, Tm4sf1, Tsc22d2, AU022133, Med12l, Gm43570, Tgif1-ps, P2ry1, B430305J03Rik, Arhgef26, Dhx36, Gm8388, Mme, Gm37279, Strit1, Miso1, Gmps, Vmn2r4, Kcnab1, ENSMUSG00000103513, Lekr1, Ccnl1, Gm37305, Ptx3,
Rsrc1, Mlf1, Gm17402, Gfm1, Lxn, Rarres1, Mfsd1, ENSMUSG00000103206, 1110032F04Rik, Gm17641, Trim59, Slitrk3, Platr10, 6430573P05Rik, Gm3513, Fnip2, 4930589L23Rik, ENSMUSG00000103564, Gm16000, ENSMUSG00000102710, Gucy1b1, Gucy1a1, Map9, Gm43347, ENSMUSG00000102595,
Fgb, Gm10710, Dchs2, Gm26771, Tlr2, Mnd1, Tmem154, Rps3a1, Gm37933, Gm37207, Etv3, Ntrk1, Hdgf, Rhbg, Paqr6, Mir7011, Lmna, Mex3a, Ssr2, Rusc1, Gm22935, Pklr, Hcn3, ENSMUSG00000086718, Entrep3,
Thbs3, Efna1, Efna3, Pmvk, Kcnn3, Adar, Chrnb2, Hax1, Gm19710, Gm23723, Gm43712, Crtc2, Mir7012, Npr1, Snapin, S100a2, S100a6, ENSMUSG00000105892, ENSMUSG00000082826, Sprr4, Kprp, Gm29950, S100a10, Rorc, Lingo4,
Gm43401, Snx27, Vps72, Tmod4, Mir8099-1, Gm128, Hormad1, Ensa, Mrps21, C920021L13Rik, Ciart, Anp32e, Plekho1, Otud7b, ENSMUSG00000095701, ENSMUSG00000097041, Gm43534, Ankrd35, Nudt17, Acp6, Chd1l, Gm43075, ENSMUSG00000105245, Sec22b, Gm15999,
Reg4, ENSMUSG00000082185, Wars2, 4930406D18Rik, Tent5c, ENSMUSG00000053957, Gm12485, Gm43463, Ttf2, Gm43465, Ptgfrn, Gm42538, Sycp1, Gm43066, ENSMUSG00000084653, Gm24223, Gm29572, Wnt2b, Kcnd3, Kcnd3os, Ddx20, ENSMUSG00000074344, Kcna2, A630076J17Rik, Kcnc4,
Strip1, ENSMUSG00000078604, Gstm7, Atxn7l2, ENSMUSG00000083462, Celsr2, Cfap276, Elapor1, ENSMUSG00000088185, Gm43435, Taf13, Gpsm2, Stxbp3, Prpf38b, Eeig2, ENSMUSG00000105371, Slc25a24, Gm19391, Rnpc3, S1pr1, Gm9889, Extl2, Slc30a7, Gm43109, Slc72a1,
Slc35a3, ENSMUSG00000092666, Plppr5, Ptbp2, Rwdd3, Tlcd4, Gm42928, Gm42929, F3, Gm43823, Abca4, 4930447N08Rik, Arln, 4933405D12Rik, Gm43744, ENSMUSG00000104670, Ugt8a, Gm43010, Neurog2, Alpk1, Gm43072, ENSMUSG00000092701, 6330410L21Rik, Casp6, Papss1,
Aimp1, Tbck, Arhgef38, Ppa2, Gm43254, Tet2, Gm42567, Slc9b1, Lamtor3, Gm43689, Adh5, Rap1gds1, Unc5c, ENSMUSG00000089737, Gbp5, Gm43445, Clca4b, 2410004B18Rik, Dnai3, Ctbs, ENSMUSG00000105035, Gipc2, ENSMUSG00000097293, Fubp1, Gm43857,
Pigk, St6galnac3, ENSMUSG00000064731, Slc44a5, Gm38139, Negr1, ENSMUSG00000085084, Gm43527, Zranb2, ENSMUSG00000105834, Ptger3, 1810013D15Rik, Cth, Lrrc7, Depdc1a, Sdr16c6, Ubxn2b, Tox, Gm23860, ENSMUSG00000085558, ENSMUSG00000106355, Gm11827, Ccne2, Ints8, Esrp1,
Rad54b, Fsbp, Gem, Pdp1, 1700123M08Rik, Runx1t1, Pip4p2, Calb1, Nbn, Cpne3, Ttpa, ENSMUSG00000086017, Prdm13, Ccnc, Pou3f2, ENSMUSG00000107859, ENSMUSG00000082876, Klhl32, Ndufaf4, Ufl1, Fut9, ENSMUSG00000087049, Srsf12, Rngtt, Gm11934,
Cnr1, Spaca1, Zfp292, Mob3b, Lingo2, Topors, Tmem215, Smu1, B4galt1, Bag1, Chmp5, Aqp3, Dcaf12, Ubap1, ENSMUSG00000087623, Dctn3, Arid3c, Ccl27a, Phf24, Spata31g1, ENSMUSG00000096974, Ccdc107, Rmrp, Tln1, Creb3,
Gba2, Rgp1, Or13j1, Hrct1, Spaar, Or13c7b, Melk, Fbxo10, Tomm5, ENSMUSG00000088892, Shb, Aldh1b1, Igfbpl1, Stra6l, Ncbp1, Tstd2, Anp32b, Trim14, Gm16731, Tbc1d2, Gabbr2, Gm12425, Galnt12, Stx17, Tex10,
Msantd3, Tmeff1, Plppr1, Pgap4, Ppp3r2, Grin3a, Nipsnap3b, Tal2, Rad23b, Gm12511, Tmem245, Frrs1l, Epb41l4b, Gm12538, Svep1, ENSMUSG00000083979, Ptbp3, ENSMUSG00000046145, Inip, ENSMUSG00000073843, Alad, Zfp618, Col27a1, Atp6v1g1, Tnfsf8

Transcription factor: Myog (myogenin)
